prostaglandin H2 endoperoxidase reductase activity
Sus scrofa, Gene Ontology annotations

Catalysis of the reaction: prostaglandin F2alpha + NADP+ = prostaglandin H2 + NADPH + H+.

Identifier: GO:0036130
Synonyms: PGH2 9,11-endoperoxidase; PGH2 9-,11-endoperoxide reductase
Parent terms: is a oxidoreductase activity, acting on the CH-OH group of donors, NAD or NADP as acceptor
Aspect: molecular function
Evidence codes: IEA electronic annotation; ISS sequence or structural similarity

Genes annotated directly (2):
- AKR1B1 (aldo-keto reductase family 1 member B): enables, IEA; ISS
- PRXL2B (peroxiredoxin like 2B): enables, IEA
